Organism: Homo sapiens
Source: Orphanet rare diseases and associated genes

Associated genes (1):
- ERF (ETS2 repressor factor): disease-causing germline mutation(s), PMID:8418638 PMID:27738187

Disease: Chitayat syndrome
Identifier: ORPHA:726700
Parent terms: is a Syndrome with limb duplication, polydactyly, syndactyly, and/or hyperphalangy; is a Multiple congenital anomalies/dysmorphic syndrome without intellectual disability; is a Genetic multiple congenital anomalies/dysmorphic syndrome without intellectual disability
